Therapeutic Target Database, clinical trial target

Drugs by highest clinical status
Phase 2: PCL-016 (modulator)


Target: Zinc finger protein (ZNF)
